regulation of mitotic spindle organization
Candidozyma auris, Gene Ontology annotations

Any process that modulates the rate, frequency or extent of the assembly, arrangement of constituent parts, or disassembly of the microtubule spindle during a mitotic cell cycle.

Identifier: GO:0060236
Synonyms: regulation of mitotic spindle organisation
Parent terms: is a regulation of spindle organization
Regulates: regulates mitotic spindle organization
Child terms with annotated genes: regulation of mitotic spindle elongation (spindle phase three) (1); regulation of mitotic spindle assembly (1)
Aspect: biological process
Evidence codes: IEA electronic annotation

Genes annotated directly (1):
- B9J08_000417: acts upstream of or within, IEA

Further genes annotated to more specific terms (2):
- B9J08_001297
- B9J08_003878
